Organism: Mus musculus
Source: Mouse Genome Informatics, Mammalian Phenotype annotations of single-gene genotypes

Genes whose perturbation gives this phenotype (9):
- Abcg8 (ATP binding cassette subfamily G member 8): Abcg8<tm1b(KOMP)Wtsi>/Abcg8<tm1b(KOMP)Wtsi>
- Bach2 (BTB and CNC homology, basic leucine zipper transcription factor 2): Bach2<tm1b(EUCOMM)Wtsi>/Bach2<tm1b(EUCOMM)Wtsi>
- Clpp (caseinolytic mitochondrial matrix peptidase proteolytic subunit): Clpp<tm1a(EUCOMM)Wtsi>/Clpp<tm1a(EUCOMM)Wtsi>
- Cog6 (component of oligomeric golgi complex 6): Cog6<tm1a(EUCOMM)Wtsi>/Cog6<tm1a(EUCOMM)Wtsi>
- Gimap6 (GTPase, IMAP family member 6): Gimap6<tm1a(KOMP)Wtsi>/Gimap6<tm1a(KOMP)Wtsi>
- Gmds (GDP-mannose 4, 6-dehydratase): Gmds<tm1a(KOMP)Wtsi>/Gmds<tm1a(KOMP)Wtsi>
- Hbs1l (Hbs1-like (S. cerevisiae)): Hbs1l<tm1a(KOMP)Wtsi>/Hbs1l<tm1a(KOMP)Wtsi>
- Nub1 (negative regulator of ubiquitin-like proteins 1): Nub1<tm1b(EUCOMM)Hmgu>/Nub1<tm1b(EUCOMM)Hmgu>
- Sik3 (SIK family kinase 3): Sik3<tm1a(EUCOMM)Hmgu>/Sik3<tm1a(EUCOMM)Hmgu>

Phenotype: decreased memory-marker CD4-negative NK T cell number
reduction in the number of memory-marker CD4-negative NK T cells with a CD44+ CD62L- phenotype
Identifier: MP:0013513
Synonyms: reduced memory-marker CD4-negative NK T cell number
Parent terms: is a decreased CD4-negative NK T cell number; is a abnormal memory-marker CD4-negative NK T cell number
